Organism: Homo sapiens
Source: Rat Genome Database disease ontology annotations
Evidence codes: EXP inferred from experiment; IAGP association of genotype and phenotype; ISS sequence or structural similarity

Genes annotated directly (12):
- ABCC8 (ATP binding cassette subfamily C member 8): IAGP from ClinVar; IAGP from ClinVar PMID:10447255; IAGP from ClinVar PMID:10720932; 7 more
- GCK (glucokinase): EXP from CTD; IAGP from ClinVar PMID:11508276; IAGP from ClinVar PMID:14578306; 2 more
- GLIS3 (GLIS family zinc finger 3): IAGP from ClinVar PMID:25741868
- INS (insulin): IAGP from ClinVar PMID:20133622; ISS from MouseDO
- KCNJ11 (potassium inwardly rectifying channel subfamily J member 11): IAGP from ClinVar; IAGP from ClinVar PMID:11318841; IAGP from ClinVar PMID:11395395; 25 more
- KMT2D (lysine methyltransferase 2D): IAGP from ClinVar PMID:25741868
- LIG1 (DNA ligase 1): IAGP from ClinVar PMID:25741868
- PTF1A (pancreas associated transcription factor 1a): IAGP from ClinVar PMID:25741868
- SLC19A2 (solute carrier family 19 member 2): IAGP from ClinVar PMID:10874303
- SLC29A3 (solute carrier family 29 member 3): IAGP from ClinVar PMID:25741868
- TCF4 (transcription factor 4): IAGP from ClinVar PMID:25741868
- ZNF808 (zinc finger protein 808): IAGP from ClinVar PMID:25741868

Disease: permanent neonatal diabetes mellitus
A neonatal diabetes that has material basis in homozygous mutation in the glucokinase gene (GCK), heterozygous mutation in the KCNJ11 and INS genes, or by heterozygous or homozygous mutation in the ABCC8 gene.
Identifier: DOID:0060639
Synonyms: PDMI; permanent diabetes mellitus, of infancy; permanent neonatal diabetes mellitus (PNDM); PNDM
Parent terms: is a autosomal dominant disease; is a autosomal recessive disease; is a neonatal diabetes mellitus
Child terms with annotated genes: Permanent Neonatal Diabetes Mellitus 1 (3); Permanent Neonatal Diabetes Mellitus 3 (1); Permanent Neonatal Diabetes Mellitus 4 (1); Permanent Neonatal Diabetes Mellitus, with Cerebellar Agenesis (1); Permanent Neonatal Diabetes Mellitus 2 (1)
